Organism: Mus musculus
Source: Alliance of Genome Resources curated wild-type expression
Aspect: anatomical structure

Genes expressed here (2):
- Npas2 (neuronal PAS domain protein 2): (TS28, RNA in situ) PMID:9012850
- Trerf1 (transcriptional regulating factor 1): (TS28, RNA in situ) PMID:12556907

Structure: dentate gyrus pyramidal layer
Identifier: EMAPA:37515
Parent terms: is a dentate gyrus layer
